# head and neck squamous cell carcinoma

Organism: Rattus norvegicus
Source: Rat Genome Database disease ontology annotations
Evidence codes: ISO sequence orthology

A head and neck carcinoma that has material basis in squamous cells that line the moist, mucosal surfaces inside the head and neck.

Genes annotated directly (119):
- Abcb1a (ATP binding cassette subfamily B member 1A): ISO from CTD PMID:25275603
- Abcc1 (ATP binding cassette subfamily C member 1): ISO from CTD PMID:25275603
- Abcc2 (ATP binding cassette subfamily C member 2): ISO from CTD PMID:25275603
- Abcg2 (ATP binding cassette subfamily G member 2): ISO from CTD PMID:25275603
- Acod1 (aconitate decarboxylase 1): ISO PMID:37793345
- Adamts17 (ADAM metallopeptidase with thrombospondin type 1 motif, 17): ISO from ClinVar PMID:25741868
- Akt1 (AKT serine/threonine kinase 1): ISO from ClinVar; ISO from CTD PMID:23873848
- Ankrd17 (ankyrin repeat domain 17): ISO from ClinVar PMID:28580594
- Arpc1b (actin related protein 2/3 complex, subunit 1B): ISO from ClinVar PMID:17576681
- Atp7b (ATPase copper transporting beta): ISO from CTD PMID:12509969
- B2m (beta-2 microglobulin): ISO from ClinVar; ISO from ClinVar PMID:26619011
- Birc2 (baculoviral IAP repeat-containing 2): exacerbates, ISO PMID:31964418
- Birc3 (baculoviral IAP repeat-containing 3): ameliorates, ISO PMID:31964418
- Casp8 (caspase 8): ISO from ClinVar; ISO from CTD PMID:23358896
- Ccdc3 (coiled-coil domain containing 3): ISO from ClinVar PMID:26614431
- Ccna1 (cyclin A1): ISO from CTD PMID:23358896
- Ccna2 (cyclin A2): ISO from CTD PMID:29464035
- Ccnb1 (cyclin B1): ISO from CTD PMID:29464035
- Ccnd1 (cyclin D1): ISO from CTD PMID:26909611 | disease progression, ISO PMID:9796972
- Ccne1 (cyclin E1): ISO from CTD PMID:29464035
- Ccne2 (cyclin E2): ISO from CTD PMID:29464035
- Cdc73 (cell division cycle 73): exacerbates, ISO PMID:26124004
- Cdk2 (cyclin dependent kinase 2): ISO from ClinVar; ISO from CTD PMID:29464035
- Cdk4 (cyclin-dependent kinase 4): ISO from CTD PMID:29464035
- Cdk6 (cyclin-dependent kinase 6): ISO from CTD PMID:29464035
- Cdkn2a (cyclin-dependent kinase inhibitor 2A): ISO from ClinVar PMID:11477665; ISO from CTD PMID:24991542 | disease progression, ISO PMID:21381012
- Chd4 (chromodomain helicase DNA binding protein 4): ISO PMID:28486105
- Cldn1 (claudin 1): ISO from CTD PMID:33665778
- Cntn4 (contactin 4): ISO from ClinVar PMID:28595731
- Col11a1 (collagen type XI alpha 1 chain): ISO from ClinVar PMID:28492532
- Ctnnb1 (catenin beta 1): ISO from CTD PMID:34019859
- Cttn (cortactin): severity, ISO PMID:18991334
- Cyp2c11 (cytochrome P450, subfamily 2, polypeptide 11): treatment, ISO PMID:19954746
- Cyp2c6 (cytochrome P450, family 2, subfamily C, polypeptide 6): treatment, ISO PMID:19954746
- Cyp2d4 (cytochrome P450, family 2, subfamily d, polypeptide 4): treatment, ISO PMID:19954746
- Dcdc1-ps1 (doublecortin domain containing 1, pseudogene 1): ISO from ClinVar PMID:25741868
- Dclre1c (DNA cross-link repair 1C): ISO from ClinVar PMID:28492532
- Ddr2 (discoidin domain receptor tyrosine kinase 2): severity, ISO PMID:24556606
- Dicer1 (dicer 1 ribonuclease III): ISO from ClinVar PMID:16199547
- Dnmt3b (DNA methyltransferase 3 beta): susceptibility, ISO PMID:18455294
- Egfr (epidermal growth factor receptor): ISO from ClinVar PMID:15118073
- Elac2 (elaC ribonuclease Z 2): ISO from ClinVar PMID:28492532
- Ep300 (EP300 lysine acetyltransferase): ISO from ClinVar PMID:25741868
- Erbb2 (erb-b2 receptor tyrosine kinase 2): disease progression, ISO PMID:20604875
- Erbb4 (erb-b2 receptor tyrosine kinase 4): ISO from ClinVar | severity, ISO PMID:20604875
- Fancb (FA complementation group B): ISO PMID:20332657
- Fancd2 (FA complementation group D2): ISO PMID:20935219
- Fgfr3 (fibroblast growth factor receptor 3): ISO from ClinVar PMID:10073901
- Fgfr4 (fibroblast growth factor receptor 4): severity, ISO PMID:17084840
- Fhit (fragile histidine triad diadenosine triphosphatase): ISO from ClinVar PMID:28580594
- Grhl3 (grainyhead-like transcription factor 3): ISO from ClinVar PMID:25741868
- Grn (granulin precursor): ISO from ClinVar PMID:16862116
- Hoxa5 (homeo box A5): ISO from CTD PMID:22227861
- Hoxd10 (homeo box D10): ISO from ClinVar; ISO from CTD PMID:22227861
- Hoxd11 (homeobox D11): ISO from CTD PMID:22227861
- Hras (HRas proto-oncogene, GTPase): ISO from ClinVar PMID:11150980
- Ifnl3 (interferon, lambda 3): ISO from CTD PMID:21304406
- Igf1 (insulin-like growth factor 1): ISO from CTD PMID:30594912
- Il1a (interleukin 1 alpha): ISO from CTD PMID:27738319
- Il1rap (interleukin 1 receptor accessory protein): ISO from CTD PMID:27738319
- Il2 (interleukin 2): ISO PMID:2787951; ISO PMID:3263896
- Ing1 (inhibitor of growth family, member 1): ISO from CTD; ISO from ClinVar; ISO from OMIM
- Irs1 (insulin receptor substrate 1): ISO from CTD PMID:30594912
- Itgb4 (integrin subunit beta 4): ISO from ClinVar PMID:25741868
- Junb (JunB proto-oncogene, AP-1 transcription factor subunit): ameliorates, ISO PMID:26754630
- Kansl1 (KAT8 regulatory NSL complex subunit 1): ISO from ClinVar PMID:20301783
- Katnip (katanin interacting protein): ISO from ClinVar PMID:25741868
- Kiss1 (KiSS-1 metastasis-suppressor): ISO from CTD PMID:21383688
- Kmt2a (lysine methyltransferase 2A): ISO from ClinVar PMID:18414213
- Lnx1 (ligand of numb-protein X 1): ISO from ClinVar PMID:26614431
- Lrrc56 (leucine rich repeat containing 56): ISO from ClinVar PMID:11150980
- Mapkapk5 (MAPK activated protein kinase 5): ISO from ClinVar PMID:25741868
- Mccc2 (methylcrotonyl-CoA carboxylase subunit 2): ISO from ClinVar PMID:28492532
- Mgmt (O-6-methylguanine-DNA methyltransferase): ISO from CTD PMID:24991542
- Mir155 (microRNA 155): ISO PMID:30617160
- Mir222 (microRNA 222): ISO from CTD PMID:19487542
- Mir494 (microRNA 494): exacerbates, ISO PMID:26090866
- Mmp2 (matrix metallopeptidase 2): ISO from ClinVar PMID:28595731
- Mutyh (mutY DNA glycosylase): ISO from ClinVar PMID:25741868
- Mylk (myosin light chain kinase): ISO from ClinVar PMID:28492532
- Naip6 (NLR family, apoptosis inhibitory protein 6): ameliorates, ISO PMID:31964418
- Nampt (nicotinamide phosphoribosyltransferase): ISO from ClinVar; ISO from CTD PMID:28501332
- Ndrg1 (N-myc downstream regulated 1): ISO from CTD PMID:22972152
- Nrdc (nardilysin convertase): ISO from ClinVar PMID:25741868
- Nsdhl (NAD(P) dependent 3-beta-hydroxysteroid dehydrogenase NSDHL): ISO from CTD PMID:23125191
- Ogg1 (8-oxoguanine DNA glycosylase): ISO PMID:22081374 | susceptibility, ISO PMID:21727658
- Pik3ca (phosphatidylinositol-4,5-bisphosphate 3-kinase, catalytic subunit alpha): ISO from ClinVar PMID:15016963; ISO from CTD PMID:23873848
- Pole (DNA polymerase epsilon, catalytic subunit): ISO from ClinVar PMID:17576681
- Ppp2r1a (protein phosphatase 2 scaffold subunit A alpha): ISO from ClinVar PMID:25741868
- Prdm5 (PR/SET domain 5): ISO from ClinVar PMID:25741868
- Ptbp1 (polypyrimidine tract binding protein 1): ISO from ClinVar PMID:25741868
- Pten (phosphatase and tensin homolog): ISO from CTD PMID:11801303
- Ptgs2 (prostaglandin-endoperoxide synthase 2): ISO from CTD PMID:12969226
- Ptpn13 (protein tyrosine phosphatase, non-receptor type 13): susceptibility, ISO PMID:19672627; ISO PMID:19892796
- Rasgrp3 (RAS guanyl releasing protein 3): ISO from ClinVar PMID:26614431
- Rb1 (RB transcriptional corepressor 1): ISO from ClinVar PMID:28492532
- Samd4a (sterile alpha motif domain containing 4A): ISO from ClinVar PMID:28580594
- Sdha (succinate dehydrogenase complex flavoprotein subunit A): ISO from ClinVar PMID:25741868
- Serpine1 (serpin family E member 1): severity, ISO PMID:15878520
- Slc6a8 (solute carrier family 6 member 8): ISO from ClinVar PMID:28492532
- Smad4 (SMAD family member 4): ISO from ClinVar; ISO PMID:19841536
- Sntb1 (syntrophin, beta 1): ISO from ClinVar PMID:28595731
- Sod2 (superoxide dismutase 2): ISO from CTD PMID:20618948
- Speg (striated muscle enriched protein kinase): ISO from ClinVar PMID:25741868
- Spink5 (serine peptidase inhibitor, Kazal type 5): ISO PMID:26413216
- Stat3 (signal transducer and activator of transcription 3): ISO from CTD PMID:27064016; ISO from ClinVar PMID:28492532 | treatment, ISO PMID:24395569
- Tbc1d24 (TBC1 domain family, member 24): ISO from ClinVar PMID:28492532
- Tgfbr2 (transforming growth factor, beta receptor 2): ISO from ClinVar PMID:16199547
- Tmprss11e (transmembrane serine protease 11E): ISO from ClinVar PMID:25741868
- Tnfrsf10b (TNF receptor superfamily member 10b): ISO PMID:16217763
- Tnfrsf9 (TNF receptor superfamily member 9): ISO from ClinVar PMID:16199547
- Tp53 (tumor protein p53): ISO from ClinVar PMID:10064694; ISO from ClinVar PMID:10229196; ISO from ClinVar PMID:10411893; 10 more
- Vamp7 (vesicle-associated membrane protein 7): ISO from CTD PMID:23358896
- Vps45 (vacuolar protein sorting 45 homolog): ISO from ClinVar PMID:25741868
- Wee1 (WEE1 G2 checkpoint kinase): ISO from CTD PMID:25125259
- Wnt10a (Wnt family member 10A): ISO from ClinVar PMID:25741868
- Wrap53 (WD repeat containing, antisense to TP53): treatment, ISO PMID:25070141; ISO PMID:25456005
- Xpc (XPC complex subunit, DNA damage recognition and repair factor): susceptibility, ISO PMID:17684138; ISO PMID:26001739
- Yap1 (Yes1 associated transcriptional regulator): ISO from CTD PMID:20729916

Genes annotated directly: ISO from ClinVar (1789):
Col6a2, Dhx9, Ano1, Dcst2, Pik3r6, Grik2, Pip4p1, Rgs20, Golga4, Stat2, Med6, Tex2, Picalm, Atad2b, Vgll3, Gpr108, Ces2h, Abca12, Acvr1b, Lamb1, Igf2r, Drc2, Csnk1a1, Tyro3, Il17rc,
Gpnmb, Hdac1, Naca, Chchd3, Ypel3, Setd1a, Rspo2, Cep89, Hyal2, Sfswap, Tuba1b, Parp9, Tmed6, Rab3ip, Rb1cc1, Npas2, Plxnb1, Tap2, Rps12, Cul7, Arap1, Chd3, Ndufa13, Fnbp4, Marchf6,
Cacna2d1, Ikzf2, Serpinf1, Mical1, Ubfd1, Mfsd1, Ppa2, Zfp622, Whr1, Ice2, Ccdc38, Lsg1, Tp53bp1, Sdhaf2, Snx25, Babam2, Tsn, Pla2r1, Dbi, Aim2, Rpap3, Ddx5, Larp1, Cdc6, Parp6,
Sos2, Xrcc6, Jag2, Entpd2, Ska3, Prpf4, Mrpl37, Rhbdd2, Ncbp2, Myo10, Enah, Brd4, Galnt1, Cdh13, St6gal1, Ifngr2, Ap5z1, Mpdu1, Ttbk2, Scfd2, Ptprz1, Ppp1r18, Lancl1, Plekhg7, Etnppl,
Rbbp6, Thg1l, Mdm2, Raf1, Crnn, Homer1, Pdk4, Dnaaf9, Hps3, Hmcn1, Rbms3, Vps37c, Tln2, Neurl4, Arfgap2, Itgav, Il1b, Zfp260, Pak5, Pamr1, Lmo4, Garre1, Tpcn2, Cep85, Desi1,
Rbm5, Syt7, Ppp2r3b, Csnk2a2, Akap8, Naprt, Psph, Hnrnpm, Bcas1, Ankrd45, Cdc25b, Clmn, Atxn2l, Plcg1, Bricd5, Klhdc4, Atr, Ccdc59, Nae1, Traf3, Pprc1, Stk40, Cdca2, Tnrc6c, Tbc1d12,
Wdr24, Casp2, Ulk4, Mctp2, Gpr158, Fmn1, Ftl1, Rin3, Lrp1, Ythdc1, Arfgef2, Sestd1, Pi4ka, Slc44a2, Prkdc, Herpud2, Tmem54, Ergic2, Adamts12, Hace1, Upf1, Ago1, Spg11, Polb, Spdl1,
Eif1, Traip, Edc4, Hook2, Iqce, Trim55, Ldlr, Kpna4, Top2a, Stard7, Tacc2, Ipo8, Nlgn1, Sgo2, Lrpprc, Med10, Tgm4, Gspt1, Vps35l, Snrnp40, Srebf2, Ccn1, Col6a6, Ccdc90b, Meltf,
Stt3a, Nt5dc2, Nelfb, Gak, Opa1, Isg20l2, Wwp1, Pdgfra, Glb1l2, Nfkbil1, Rusc1, Actn4, Plod3, Dele1, Nubp2, Uts2b, Lrrc40, Mtf2, Nkain3, Ccdc18, Gtf3c6, Eif4g2, Gli2, Micall1, Ak5,
Elmo3, Alg5, Pfkl, Tmem135, Pigr, Igsf5, Tmem184c, Ehbp1l1, Elapor2, Inpp5a, RT1-DOa, Tmem63b, Abl1, Rgs12, Papln, Ghr, Pepd, Sars2, Gpc3, Srek1, Acap2, Trip11, Pbrm1, Gpr155, Ssbp4,
Ebf2, Alcam, Eif4e2, Rif1, Capza1, Adi1, Tubd1, St6galnac3, Dzip3, Nell1, Tnfsf18, Lonrf1, Mapda, Clstn1, Cfl1, Exosc7, Plekho1, Shank3, Stat1, Slc11a2, Ppfibp2, Colgalt1, Clk2, Adgrl3, Serpina3n,
Sbf1, Osbpl1a, Pglyrp1, Tmem138, Ddr1, Slc12a8, Arhgef17, Parp8, Plcxd1, Braf, Tasor, Arhgap18, Zbtb47, Proser1, Spag5, Ppp5c, Myh11, Def6, Plcb1, Zc3h13, Smarcc1, Col7a1, Nup107, Cmtm8, Rexo2,
Eif6, Hdac9, Klc3, Taf3, Rcc2, Lsmem1, Kifc1, Atg101, Zfyve26, Arid2, Slc35d1, Fry, Ciita, Ddx46, Washc5, Krt80, Catsper2, Psmd4, Ptgs1, Ap3b1, Mphosph9, Wdr46, Sgk1, Maml1, Rad54b,
Arr3, Acad10, Itgal, Jup, Eif2d, Fhod3, Mxi1, Prkg1, Pde1c, Rft1, Polr2f, Actr3b, Tent2, Mia2, Med12, Nploc4, Mcm4, Cdc16, Cdyl, Abr, Mink1, Polq, Golm1, Ncapd2, Med4,
Vcp, Col27a1, Slc8a2, Eif4ebp1, Abcg1, Notch1, Atp6v0a4, Ahcyl1, Fxyd5, Xrn1, Helz2, Slc22a15, Ippk, Ankfy1, Setd2, Cnot2, Cfb, Nrg1, Dnah17, Plec, Pkhd1, Ikbkb, Kif5c, Tln1, Glod4,
Dnmbp, Unc45a, Tpo, Odc1, Mcf2l, Sugp2, Cchcr1, Ssh3, Slc2a1, Scrib, Gpr107, Dennd4a, Fcgrt, Nptxr, Lsr, Crtam, Uggt2, Slc7a1, Pgap6, Pde5a, Cep83, Mfap5, Ddhd2, Brca1, Prdx4,
Ptprt, Gpam, Numb, Aldh1l1, Timm8a1, Grb7, Ccdc47, Tmem38a, Gmppb, Chdh, Bik, Glyctk, Rgs3, Clcn5, Ehmt1, Arfgef1, Slc4a7, Wfs1, Ngdn, Muc16, Taf6, Ppp1r10, Adgrb2, Evi5, Elmo1,
Inf2, Lrrfip2, Slco2a1, Ppp1r16b, Ajuba, Ehmt2, C2cd5, Kynu, Elovl5, Mtdh, Uprt, Scyl2, Ubr2, Hdac4, Eps8l2, Cd163, Macrod2, Padi2, Serinc2, Oas3, Rprd1a, Bltp3b, Mis18bp1, Cenpi, Mvp,
Hirip3, Eif3b, Ifnlr1, Tpd52l1, Fam193a, Gata6, Usp11, Dock9, Nrbp2, Ltbp1, Ipo9, Foxred2, Vezf1, Aff2, Capzb, Setd5, Sulf2, Adcy3, Zfp110, Serinc1, Mrpl39, Myo9b, Ing5, Erlin2, Cpeb1,
Mpzl2, Akap12, Birc6, Bbs2, Chchd2, Itm2a, Cadps, Sipa1l1, Pkhd1l1, Snx9, Zfp7, Trak1, Dmap1, Sipa1l2, Ebna1bp2, Prpf18, Fras1, Camk2b, Sacs, Ptprj, Osbpl7, Plekha4, Carmil1, Tgs1, Heatr5b,
Cnot3, Mthfd1, Stam2, Vill, Stip1, Arhgap39, Nrf1, Tctn1, Wdr18, Asb9, Kiaa1549, Syvn1, Gon4l, Psme4, Zfp804a, Ect2, Lhfpl3, Hnrnpl, Abtb2, Dgki, Brsk1, Habp2, Rere, Smtn, Tbc1d15,
Bclaf1, Samtor, Gsap, Zfp608, Mknk2, Sidt2, Riok3, Or13a1, Dse, Gnpnat1, Usp7, Bora, Uggt1, Zcrb1, Bltp3a, Elp6, Scn8a, Smpd3, Vegfc, Mrps18b, Tnpo3, Dpyd, Rag1, St3gal3, Golga3,
Rab31, Pla2g4e, G2e3, Septin6, Ubr5, Epha2, Erc1, Nr2c2ap, Leng8, Gbp6, Col17a1, Ccdc28b, Mcm8, Pacs1, Zfr, Cep70, Vps13d, Gys2, Adamts2, Mllt6, Cd36, Mrps15, Dennd1a, Flna, Wdr44,
Rps19, Rims2, Ubxn7, Fbxw2, Alg12, Kdm1a, Gpatch8, Ascc3, Coro1c, Rtn4, Ppia, Klhl5, Phex, Syne2, Zranb3, Atp2b2, Rabep2, Ctu2, Fgfrl1, Runx2, Dnmt3a, Abl2, Tgfb1, Cep164, Prkcq,
Icam5, Ago4, Sat1, Crem, Irf6, Ezh1, Cd46, Tmem67, Pla2g6, Fbh1, Nectin4, Ube2d2, Ift54, Helq, Shroom2, Yif1b, Actr1b, Tmem219, Mindy3, Eya4, Adissp, Hoxa13, Serac1, Pip5k1a, Patj,
Mtfmt, Uck2, Caprin2, Resf1, Ndnf, Srgap1, Parp3, Anxa11, Derl1, Nop58, Atic, Csmd1, Ablim1, Iqch, Arhgef28, Zscan21, Fancl, Slc25a12, Pcyox1, Jarid2, Fat2, Itsn1, Fbxw7, Wwc1, Crybg2,
Mast1, Fam227b, Cul9, Ticrr, Nsd3, Upf2, Scel, Gbp7, Celsr3, Rexo1, Kcnd2, Amd1, Dus3l, Impact, Zfp184, Pde10a, Thoc6, Slc33a2, Pc, Otx1, Wdpcp, Rps6ka3, Mmp14, Cdh12, Ccsap,
Abtb3, Rela, Agtpbp1, Nid2, Vdac1, Tdg, Tm9sf2, Nfix, Hcfc1, Eef1a1, Keap1, Rabepk, Stat4, Cpne2, Eeig2, Racgap1, Zfpl1, Slc29a1, Hip1, Ccdc62, Rpl39, Vps13c, Dpep2, Alyref, Sik3,
Golim4, H2bc12, Abhd2, Fggy, Slx4ip, Ccdc78, Usp48, Trmt5, Ttl, Usp24, Noc3l, Ssrp1, Dmbt1, Bphl, Yars2, Tyk2, Vrk2, Tbc1d9b, Espl1, Rab34, Arhgap21, Atp8b3, Uri1, Ttll12, Atp6v1c2,
Cacna1s, Klhl22, Dynlt1, Exosc1, Tnnt2, Nup188, Sel1l, Or11g26, Obscn, Tbpl1, Ylpm1, Sema3a, Ggt7, Kdm6a, Armc5, Copb2, Apeh, Cracdl, Camsap2, Rwdd2b, Dnaaf11, Dyrk4, Brap, Dbt, Zfand2a,
Phc3, Gnai1, Xylt1, Tbc1d13, Qars1, Atp13a3, Rccd1, Ptprf, Adgrd1, Zfp523, Osbpl5, Iho1, Tmem273, Muc1, Magi2, Zc3hav1l, Septin2, Gpn2, Cblb, Mapk13, Ash1l, Cdadc1, Smchd1, Dixdc1, Eif4b,
Cdk5rap2, Rab9a, Snx13, Rubcnl, Eea1, Kdsr, Usp25, Cdc23, Dusp22, Cpsf6, Nme6, Mtcl2, Atp6v1c1, Cacna1g, Rrp9, Uqcrh, Calcoco1, Anapc5, Tram1, Dync1h1, Etaa1, Ttll5, Rint1, Cnot1, Yipf3,
Vsig1, Trio, Nfkbiz, Arhgef11, Tmem40, Itprid2, Uba6, Psmd2, Utrn, Coq6, Gtpbp4, Wsb2, Paxx, Kndc1, Crebbp, Abca13, Uba3, Kansl3, Usp34, Slc4a8, Bcr, Ttc7a, Nxf1, Stox1, Tmem154,
Gucy2c, Virma, Rfc4, Smg7, Phldb2, Ogfod3, Slco1b2, Ercc3, Gtf2a2, Hectd3, Ppp4r1, Tgfbrap1, Sppl2a, Arhgap25, Nt5c3a, Nol6, Eif4g3, Lamtor5, Dlg1, Tead4, Rassf2, Ccdc7b, Slc25a38, Sytl4, Msh3,
Adam11, Prag1, Prpf40a, Ddx18, Lilra5, Tgfbi, Smpd4, Zfp335, Pxdc1, Cep135, Ugp2, Abracl, Naa25, Rapgef5, Rassf6, Lpp, Herc2, Xpo4, Wdr72, Gsdme, Podxl2, St13, Baz1b, Stk4, Glg1,
Ptpn1, Pard3, Atxn3, Acap1, Ctnnbl1, Prom2, Ypel2, Tbc1d17, Vps52, Ubxn4, Tspan17, Ciao3, Nsd1, Nckap1, Psma1, Rapgef6, Atp6v1e1, Gbp1, Mbd1, Rps6kb2, U2surp, Mettl22, Pla2g4f, Pold1, Lyst,
Vps13b, Thsd7a, Rad9a, Cdh3, Mroh8, Ppig, Rubcn, Bpi, Sema4b, Arrdc4, Huwe1, Trappc14, Trpv4, Eif4g1, Hmgcr, Dgkd, Araf, Zc3h11d, Atp5mk, Atp8a1, Mapk8ip3, Stk38, Tfeb, E2f7, Wdr38,
Abhd16a, Gnl3, Slc16a14, Setdb1, Mapk1, Med25, Gtpbp3, Poc1a, Depdc5, Cap2, Iqsec2, Ncaph, Uba1, Taf4, Slc35c2, Rnh1, Plxnb2, Met, Ralgapb, Trim41, Mrfap1, Sh3rf2, Pik3cg, Pdcd11, Cog4,
Por, Ipo7, Sar1a, Ccl28, Tmco1, Wnk1, Hid1, Wac, Ppp1r9b, Prr3, Tacc3, Tbl1x, Sgcb, Mak16, Phf20l1, Arhgef39, Tsr1, Coq8b, Ccdc142, Hsp90aa1, Col14a1, Magt1, Kdm4b, Eral1, Ice1,
Cd38, Rnf11, Prmt1, Pank3, Slit3, Washc3, Erbin, Auts2, P3h2, Arhgap15, Cdan1, Plcb3, Rtca, Tfpt, Eprs1, Clcn1, Aco2, Dhx16, Mpc1, Aup1, Exosc10, Dip2c, Rxfp1, Brd8, Apol2,
Tardbp, Slc25a39, Supt3h, Dnm3, Ttc13, Capn9, Trappc10, Tpp2, Kat2a, Zdhhc12, Tiam1, Clspn, Map2k5, Oxr1, Parp14, Cobll1, Arsk, Sytl3, Zc3h18, Tm9sf3, Prtg, Skic8, Shank2, Dnase2, Atp6v0b,
Nova1, Ambra1, Krt14, Arpc3, Pip5k1c, Ankmy2, Zfp236, Tanc1, Stxbp4, Adgre5, Atp6ap2, Cdh11, Yme1l1, Rasgrp2, Slc5a6, Mbtps2, Nacc1, Nmi, Bmp6, Maoa, Med29, Atg7, Zmiz1, Nup58, Bbs1,
Slc38a9, Rilpl1, Aopep, Cyp4x1, Ints7, Pde8a, Tns4, Ryr1, Sorl1, Cdk5rap3, Igsf10, Snx2, Ptpn4, Lrp12, Apobec3, Utp6, Cdh2, Aasdh, Mark3, Trerf1, Asmtl, Xrcc4, Slc35f4, Slc38a2, Ccdc181,
Fat1, Sfmbt2, Nr1d2, Ncbp1, Niban1, Cyp26b1, Tnfaip3, Col22a1, Atp9a, Lancl2, Dvl1, Vav1, Uty, Ganab, Ube2v2, Mbtps1, Cimip4, Mapk14, Phka2, Mef2a, Camta1, Ccl2, P4ha2, Ercc6l2, Duox2,
Larp4b, Alpk3, Cd74, Mvb12a, Rapgef1, Kpna3, Lig1, Stk17b, Kidins220, Slc34a3, Map2k6, Ccdc6, Nr2c1, Muc4, Pigk, Erg28, Snx14, Ca12, Guf1, Lbr, Rasgef1a, Epc2, Rnf149, Gpn1, Rxra,
Ablim2, Pxk, Rfc2, Kdr, Itpr3, Cops6, Atxn2, Arfgap3, Mtmr9, Kcnk10, Cep192, Kif22, Ubxn2a, Btn1a1, Arhgef19, Marco, Sf1, Pdlim5, Calr, Gramd4, Clcn2, Klhl6, Clptm1, Sec23a, Kics2,
Anxa4, Notch3, Zc3h15, Dap3, Smarce1, Atg3, Ankrd53, Sp3, Hnmt, Tbck, Mcoln2, Slc36a4, Tars1, Mpzl3, Ndufb1, Rrp8, Xrcc5, Poglut1, Casz1, Ifi44, Btbd9, Cep128, Cul3, Pard3b, Mis18a,
Epx, Klhl42, Prr14l, Piga, Ncstn, Nup88, Aggf1, Pdcd2l, Zfp618, Dcaf4, Abcf3, Cdk8, Dmxl2, Axin1, Ap3d1, Inip, Hmmr, Hsph1, Wdr49, Rap1gap, Vps50, Nedd4, Myh13, Macf1, Spata18,
Tmtc4, Scnn1b, Celf1, Atp2a2, Gnb2, Leo1, Psmb6, Rimbp2, Ufl1, Rbpj, Ankmy1, Dsc2, Ttc12, Gstm4, Ehd3, Manba, Trim54, Cers6, Arhgap12, Setbp1, Pdk1, Kansl2, Cenpo, Lama5, Supt20h,
Man2a1, Pde6b, Abcc3, Hcfc1r1, Crim1, Evc2, Lclat1, Hsd17b4, Ago3, Wwtr1, Atp10a, Smu1, Nipbl, Plat, Atp1b2, Dnajc1, Dnah9, Mettl25, Agap2, Thsd1, Aph1a, Dop1a, Gtf2i, Secisbp2, Wasl,
Ufc1, Ddx11, Lrrk1, Pappa2, Sart3, Cdc42, Rps6ka1, Pwp2, Trpc4ap, Col18a1, Usp31, Ireb2, Myom3, Dalrd3, Ro60, Phf1, Cdc42bpa, Sfxn5, Eps15, Plin2, Nt5c2, Coq9, Pax1, Tpmt, Nrxn1,
Zbtb44, Slc30a9, Setd6, Nbr1, Kif20b, Reg1a, Ankh, Tap1, Slc9a3, Dennd6b, Rbl1, Arid1b, Hsf4, Slc6a14, Wdr70, Zfp384, Dusp5, Itga2, Apba1, Psip1, Ap2a2, Rfc5, Farsb, Aftph, Usp9y,
Ripor1, Adgrf1, Mdn1, Casd1, Ids, Lrp1b, Igsf3, Wdr31, Sec23b, Mfsd4b2, Ganc, Satb1, Sv2a, Emc9, Cfap47, Ccdc50, Kmt2d, Iars1, Hira, Kifc3, Fchsd1, Trim24, Tenm2, Nucb1, Atp13a2,
Cfh, Lamc2, Polr2a, Dgka, Ccdc110, Med1, Srcap, Map2k3, Gtf2a1, Cpsf7, Timm17a, Asap2, Pex5, Dars1, Nup85, Taf10, Pcbp2, Tns3, Prex2, Prmt3, Flvcr1, Ccdc32, Tarbp1, Hectd1, Mmp17,
Lmbrd1, Kcnq2, Capn10, Insig1, Galnt11, Slc26a9, Nudt13, Ube2r2, Rpn1, Notch2, Ivns1abp, Polr2h, Ash2l, Ralbp1, Ttn, Dot1l, Stat6, Gga2, Prrc2c, Mov10, Clasrp, Foxa1, Abat, Kiaa1958, Brf1,
Proca1, Ube2m, Atp6v1a, Rhot2, Nol7, Arhgef1, Scap, Herc3, Acvrl1, Eaf1, Csmd2, Yipf1, Eftud2, Larp1b, Crispld1, Eif3e, Wwp2, Wbp4, Med13, Dolpp1, Slc3a2, Ibtk, Creld2, Six4, Phactr4,
Supt16h, C11h3orf38, Trrap, Nrde2, Mbnl2, Vps8, C10h1orf35, Kdm3a, Rpl22l1, Zbtb24, Mgat4b, Cd55, Trmt1, Unc13d, Nipal3, Slc38a6, Trim14, Copg2, Rab3c, Sh3gl1, Ddx52, Rrm1, Smg6, Exph5, Rptor,
Lama4, Ncor2, Dnah5, Atp6v0a2, Ep400, Ttc39c, Pik3ip1, Kdm5a, Fmnl1, Maf, Cic, Rplp0, Atcay, Capn11, Slc16a7, Ppox, Clvs1, Sel1l3, Cdon, Eif3l, Fndc3b, Nfkbid, Ulk1, Cdk18, Cds1,
Dnajc13, Kdm5c, Vps72, Rock1, Pfas, Eno2, Atp9b, Tcaim, Ufm1, Cntnap5b, Etfa, Ints8, Acp6, Nt5e, Hmgn1, Hsp90b1, Chd6, Bmp7, Znf783, Pcgf1, Cnot12, Cenpf, Klf8, S100a4, Ocm,
Cdk5rap1, Acbd6, Syt1, Atrx, Ptch1, Ms4a4a, Pi4k2b, Vwa5a, Syne1, Nek8, Nectin1, P3h3, Anxa7, Foxk1, Med17, Mtr, Snx27, Magi1, Nlrc5, Aph1b, Ehf, Gorab, Ano9, Pltp, Hspg2,
Bet1, Plxnb3, Nagpa, Atp8b4, Klhl20, Postn, Nfyc, Diaph1, Slc7a10, Ank3, Dnah7, Fkbp15, Cops4, Cd9, Casp3, Vps13a, Slc14a1, Ntsr1, Baz2a, Abcd4, Tollip, Rabggta, Spag17, Chd1, Dclre1a,
Sort1, Foxp1, Svil, Slc75a1, Ccnl2, Garnl3, Golga5, Heatr1, Klk12, Ero1a, Hnrnpd, Kif15, Sptbn2, Rer1, Sfxn1, Msr1, Dnm2, Mss51, Chchd2l2, Rab13, Epb41l4b, Bltp1, Ate1, Cps1, Coasy,
Cdca5, Nup155, Ggh, Cdc42bpb, Qser1, Ccnf, Phf21a, Jmjd8, Myh9, Wwox, Donson, Efl1, Lsm4, Nrbp1, Mark2, Rab26, Col16a1, Exosc5, Uap1, Shprh, Rnf121, Cbfa2t2, Ncoa3, Aff4, Rsrc1,
Rnf122, Cdk17, Mgrn1, Stag3, Pik3c2a, Atp8a2, Pde12, Ptk2, Cnnm2, Gpaa1, Srrm4, Ssbp2, Rab6a, Nsun5, Rbp7, Arhgef18, Cdh1, Ppil3, Plxdc2, Galnt13, Sacm1l, Ido1, Sema5a, Usp19, Rad51b,
Plxna4, Polr1a, Plxna1, Mxra8, Fat4, Kdm4a, Htra3, Plaa, Dcaf15, Atp2b1, Copb1, Bckdhb, Baz2b, Dido1, Nsrp1, Supt6h, Shld1, Rbm6, Ptpn12, Sptan1, Casp6, Hey2, Rpl4, Fmr1nb, Usp39,
Fstl5, Wdr91, Serpinb3a, Acp1, Rpa1, Smad1, Ttc17, Mios, Erp29, Kcnq3, Rtn3, Txndc9, Dnmt1, Alms1, Saal1, Coq7, Dsn1, RT1-CE16, Cfap251, Tep1, Tcf12, Usp9x, Rxylt1, C17h6orf62, Prkaa1,
Kiaa1328, Ryr2, Ncor1, Armc8, Cluh, Ttc14, Rab8a, Efna1, Hmg20b, Phf12, Abca8, Nek6, Vav3, Hmgcs1, Fuca2, Hecw2, Asxl1, Kcnd1, Dzank1, Haus6, Itgb8, Crb2, Cnksr3, Mms19, Telo2,
Rac1, Lrr1, Muc13, Xrra1, Dnah11, Npr3, Nucks1, Antxr2, Prkce, Lama2, Pspc1, Rabgef1, Anp32e, Stag1, Pnlip, Dnah3, Polk, Nup98, Nfkb2, Adgrg1, Flot1, Ccni, Mlf2, Ros1, Ccng2,
Ptcd3, Gbf1, Rpf1, Sesn3, Il36rn, Eefsec, Kmt2c, Kif21a, Myb, Cds2, Lrrc32, Tgm1, Unc13b, Ybey, Ankrd6, Cyp26a1, Twnk, Rexo5, Iqgap1, Slc33a1, Csad, Myh3, Ttc39a, Phykpl, Vwf,
Mib2, Wdhd1, Rnf144a, Dync1i1, Trim26, Dctn6, Abcc5, Kif6, Cabin1, Dgkz, Spcs1, Capn1, Nckap5, Ube2q2, Reep6, Qtrt1, Smarcd2, Shfl, Trmt10b, Enpp3, Mbd6, Nfatc2, Brms1, Wipi2, Herpud1,
Kctd3, Ndufs4, Adcy6, Cfap36, Col5a1, Stk31, Adck1, Tsga10, R3hcc1l, Hecw1, Rnft1, Cct3, Camkk2, Des, Zfp667, Ccser1, Trpm7, Pdcd4, Itsn2, Atp13a4, Prdm11, Mfn1, Thap3, Znf235-ps1, Utp20,
Acap3, Arhgap35, Krt12, Nos1, Arl4d, Ccdc167, Cntrl, Tra2b, Sgf29, Ift38, Pip4k2a, Cep170, Ces1d, Avl9

Further genes annotated to more specific terms (33):
Ada, Adipoq, Bcl2, Brinp3, Cav2, Cdkn1a, Erbb3, Fancc, Fancf, Fancg, Fanci, Fancm, Fos, Fosb, Fosl1, Fosl2, Fubp1, Gja1, Hgf, Ifng, Il10, Il1rl1, Il33, Jak3, Jun,
Jund, Map2k4, Mmp9, Mtus1, Slc1a5, Slc7a11, Slc7a5, Sox2

Identifier: DOID:5520
Synonyms: carcinoma of the head and neck; HNSCC; SQUAMOUS CELL CARCINOMA, HEAD AND NECK, SOMATIC; squamous cell carcinoma of the head and neck; squamous cell carcinomas of head and neck; TNFRSF10B-related condition
Parent terms: is a head and neck carcinoma; is a squamous cell carcinoma
Child terms with annotated genes: tongue squamous cell carcinoma (45)
